Organism: Escherichia coli K-12
Source: Gene Ontology annotations
Aspect: molecular function
Evidence codes: EXP inferred from experiment; IBA biological aspect of ancestor; IDA direct assay; IEA electronic annotation

Genes annotated directly (1):
- rbsK: enables, EXP PMID:11563694; EXP PMID:16784868; IDA PMID:3011794; IEA; 1 more

GO term: ribokinase activity
Catalysis of the reaction: ATP + D-ribose = ADP + D-ribose 5-phosphate.
Identifier: GO:0004747
Parent terms: is a phosphotransferase activity, alcohol group as acceptor; is a carbohydrate kinase activity
